extrapyramidal and movement disease
Rattus norvegicus, Alliance of Genome Resources disease annotations

Identifier: DOID:13839
Parent terms: is a movement disease
Evidence codes: IEA electronic annotation

Associated genes (4):
- Cyp2d5 (cytochrome P450, family 2, subfamily d, polypeptide 5): implicated via orthology, IEA based on CYP2D6 (Hsa)
- Cyp2d2 (cytochrome P450, family 2, subfamily d, polypeptide 2): implicated via orthology, IEA based on CYP2D6 (Hsa)
- Cyp2d4 (cytochrome P450, family 2, subfamily d, polypeptide 4): implicated via orthology, IEA based on CYP2D6 (Hsa)
- Cyp2d3 (cytochrome P450, family 2, subfamily d, polypeptide 3): implicated via orthology, IEA based on CYP2D6 (Hsa)
